Organism: Homo sapiens
Source: Gene Ontology annotations
Aspect: biological process
Evidence codes: IBA biological aspect of ancestor; IDA direct assay; IEA electronic annotation

Genes annotated directly (5):
- TSEN15 (tRNA splicing endonuclease subunit 15): involved in, IDA PMID:34584079
- CLP1 (cleavage factor polyribonucleotide kinase subunit 1): involved in, IDA PMID:34584079
- TSEN54 (tRNA splicing endonuclease subunit 54): involved in, IDA PMID:34584079; IBA
- TSEN2 (tRNA splicing endonuclease subunit 2): involved in, IDA PMID:34584079; IBA
- TSEN34 (tRNA splicing endonuclease subunit 34): involved in, IDA PMID:34584079; IEA; IBA

Complexes and other annotated entities (1):
- tRNA-intron splicing endonuclease complex: involved in, IDA PMID:34584079

GO term: tRNA-type intron splice site recognition and cleavage
RNA processing that begins when the tertiary structure of a tRNA type intron is recognized, and ends when the endonucleolytic cleavage of the RNA at both the 5' and 3' splice sites occurs.
Identifier: GO:0000379
Parent terms: is a RNA processing; part of tRNA splicing, via endonucleolytic cleavage and ligation
